Organism: Homo sapiens
Source: miEAA, miRPathDB GO Molecular function mature

microRNAs (10):
- hsa-miR-17-5p
- hsa-miR-571
- hsa-miR-3173-3p
- hsa-miR-374c-3p
- hsa-let-7g-3p
- hsa-let-7a-2-3p
- hsa-miR-6891-5p
- hsa-miR-205-5p
- hsa-miR-652-3p
- hsa-miR-219a-1-3p

microRNA set: four-way junction DNA binding
